Kinase: FES (FES proto-oncogene, tyrosine kinase)
Organism: Homo sapiens
Source: KEA3, mentha library
Content: binding partners from mentha

Interacting proteins (32):
- ABI1 (abl interactor 1)
- APP (amyloid beta precursor protein)
- AR (androgen receptor)
- BCR (BCR activator of RhoGEF and GTPase)
- DSP (desmoplakin)
- EGFR (epidermal growth factor receptor)
- EZR (ezrin)
- FES (FES proto-oncogene, tyrosine kinase)
- FKBP4 (FKBP prolyl isomerase 4)
- FKBP5 (FKBP prolyl isomerase 5)
- GAB1 (GRB2 associated binding protein 1)
- HSH2D (hematopoietic SH2 domain containing)
- HSP90AA1 (heat shock protein 90 alpha family class A member 1)
- HSP90AB1 (heat shock protein 90 alpha family class B member 1)
- HSPA4 (heat shock protein family A (Hsp70) member 4)
- KIT (KIT proto-oncogene, receptor tyrosine kinase)
- MDFI (MyoD family inhibitor)
- MET (MET proto-oncogene, receptor tyrosine kinase)
- NEDD4 (NEDD4 E3 ubiquitin protein ligase)
- NSF (N-ethylmaleimide sensitive factor, vesicle fusing ATPase)
- PDE4DIP (phosphodiesterase 4D interacting protein)
- PIK3R1 (phosphoinositide-3-kinase regulatory subunit 1)
- POT1 (protection of telomeres 1)
- PPID (peptidylprolyl isomerase D)
- PSMD13 (proteasome 26S subunit, non-ATPase 13)
- PTGES3 (prostaglandin E synthase 3)
- SMURF1 (SMAD specific E3 ubiquitin protein ligase 1)
- STAT3 (signal transducer and activator of transcription 3)
- TERF1 (telomeric repeat binding factor 1)
- TRIM28 (tripartite motif containing 28)
- ZNF746 (zinc finger protein 746)
- ZNF775 (zinc finger protein 775)
